Organism: Homo sapiens
Source: miEAA, miRPathDB WikiPathways mature

microRNAs (48):
hsa-miR-7973, hsa-miR-4766-3p, hsa-miR-203a-3p, hsa-miR-519e-3p, hsa-miR-223-3p, hsa-miR-6857-5p, hsa-miR-6808-3p, hsa-miR-30a-5p, hsa-miR-135a-5p, hsa-miR-6747-5p, hsa-miR-668-3p, hsa-miR-128-3p, hsa-miR-4741, hsa-miR-34c-5p, hsa-miR-125a-5p, hsa-miR-1277-3p, hsa-miR-451a, hsa-miR-4304, hsa-miR-6074, hsa-miR-630, hsa-miR-618, hsa-miR-542-5p, hsa-miR-1183, hsa-miR-548ah-5p, hsa-miR-125b-5p,
hsa-miR-34a-5p, hsa-miR-515-3p, hsa-let-7a-5p, hsa-miR-381-5p, hsa-miR-371b-3p, hsa-miR-550a-3p, hsa-miR-3609, hsa-miR-3134, hsa-miR-224-5p, hsa-miR-499b-5p, hsa-miR-143-3p, hsa-miR-184, hsa-miR-28-5p, hsa-miR-3064-3p, hsa-miR-4675, hsa-miR-5187-5p, hsa-miR-4494, hsa-miR-200a-3p, hsa-miR-450a-2-3p, hsa-miR-155-5p, hsa-miR-4450, hsa-miR-29b-3p, hsa-miR-3927-5p

microRNA set: Regulatory circuits of the STAT3 signaling pathway
